Organism: Homo sapiens
Source: Harmonizome dataset DGIdb Drug Targets 2026
Set type: drug
Association: protein-drug associations by data aggregation and curation
Measurement: association by data aggregation

Genes (11):
EML4 ALK ROS1 FES RB1 HRAS NRAS FGFR1 BRAF PIK3CA TP53

Gene set: LORLATINIB
Link: https://dgidb.org/results?searchType=drug&searchTerms=LORLATINIB
